TG(16:0/20:5(5Z,8Z,11Z,14Z,17Z)/22:6(4Z,7Z,10Z,13Z,16Z,19Z))
Homo sapiens, Harmonizome dataset HMDB Metabolites of Enzymes

Link: http://www.hmdb.ca/metabolites/HMDB44583
Set type: metabolite
Association: protein-metabolite associations by manual literature curation
Measurement: association by literature curation

Genes (34):
- APOA1 (apolipoprotein A1)
- APOA4 (apolipoprotein A4)
- APOA5 (apolipoprotein A5)
- APOB (apolipoprotein B)
- APOC3 (apolipoprotein C3)
- APOE (apolipoprotein E)
- CD36 (CD36 molecule (CD36 blood group))
- CEL (carboxyl ester lipase)
- CES1 (carboxylesterase 1)
- CETP (cholesteryl ester transfer protein)
- CPT1A (carnitine palmitoyltransferase 1A)
- CPT1B (carnitine palmitoyltransferase 1B)
- CPT2 (carnitine palmitoyltransferase 2)
- DGAT1 (diacylglycerol O-acyltransferase 1)
- DGAT2 (diacylglycerol O-acyltransferase 2)
- LIPA (lipase A, lysosomal acid type)
- LIPC (lipase C, hepatic type)
- LIPE (lipase E, hormone sensitive type)
- LIPF (lipase F, gastric type)
- LIPG (lipase G, endothelial type)
- LPL (lipoprotein lipase)
- MGLL (monoglyceride lipase)
- MOGAT1 (monoacylglycerol O-acyltransferase 1)
- MOGAT2 (monoacylglycerol O-acyltransferase 2)
- MOGAT3 (monoacylglycerol O-acyltransferase 3)
- MTTP (microsomal triglyceride transfer protein)
- P4HB (prolyl 4-hydroxylase subunit beta)
- PLB1 (phospholipase B1)
- PNLIP (pancreatic lipase)
- PNLIPRP1 (pancreatic lipase related protein 1)
- PNLIPRP2 (pancreatic lipase related protein 2 (gene/pseudogene))
- PNPLA3 (patatin like domain 3, 1-acylglycerol-3-phosphate O-acyltransferase)
- PNPLA4 (patatin like domain 4, phospholipase and triacylglycerol lipase)
- SLC27A1 (solute carrier family 27 member 1)
